Organism: Macaca mulatta
Source: Gene Ontology annotations
Aspect: molecular function
Evidence codes: IEA electronic annotation

Genes annotated directly (3):
- MSH2 (mutS homolog 2): contributes to, IEA
- MSH3 (mutS homolog 3): contributes to, IEA
- MSH6 (mutS homolog 6): contributes to, IEA

GO term: single guanine insertion binding
Binding to a double-stranded DNA region containing a single guanine insertion or a deletion that results in an unpaired guanine.
Identifier: GO:0032142
Parent terms: is a single base insertion or deletion binding
